regulation of blood vessel endothelial cell migration
Rattus norvegicus, Gene Ontology annotations

Any process that modulates the frequency, rate or extent of the migration of the endothelial cells of blood vessels.

Identifier: GO:0043535
Parent terms: is a regulation of endothelial cell migration
Regulates: regulates blood vessel endothelial cell migration
Child terms with annotated genes: positive regulation of blood vessel endothelial cell migration (87); negative regulation of blood vessel endothelial cell migration (83); regulation of cell migration involved in sprouting angiogenesis (86)
Aspect: biological process
Evidence codes: IBA biological aspect of ancestor; IEA electronic annotation; ISO sequence orthology

Genes annotated directly (5):
- Nf1 (neurofibromin 1): involved in, ISO
- Sh3bp1 (SH3-domain binding protein 1): involved in, ISO
- Prcp (prolylcarboxypeptidase): acts upstream of or within, ISO | involved in, IBA
- Epha2 (Eph receptor A2): involved in, IEA; ISO
- Efna1 (ephrin A1): involved in, ISO

Further genes annotated to more specific terms (162):
Abl1, Acvrl1, Adam17, Akt1, Akt2, Akt3, Alox12, Amot, Amotl1, Angpt1, Angpt2, Angpt4, Anxa1, Apoe, Atp2b4, Atp5f1a, Atp5f1b, Card10, Cd40, Cib1, Csnk2b, Dll4, Ets1, Fbxw7, Fgf18,
Fgf2, Fgfbp1, Fgfr1, Foxc2, Gab1, Gadd45a, Gata2, Grem1, Hdac5, Hdac7, Hdac9, Hif1a, Hmgb1, Hmox1, Hrg, Hrgl1, Hspb1, Igf1, Igf2, Itgb1bp1, Jcad, Jup, Kdr, Klf4, Map2k3,
Map2k5, Mecp2, Mef2c, Meox2, Mir101-2, Mir101a, Mir10a, Mir10b, Mir126a, Mir126b, Mir129-1, Mir129-2, Mir132, Mir133b, Mir135b, Mir137, Mir143, Mir146a, Mir150, Mir152, Mir15b, Mir16-2, Mir193, Mir193a, Mir196a1,
Mir196a2, Mir199a2, Mir19b1, Mir19b2, Mir200a, Mir200b, Mir200c, Mir204, Mir205, Mir206, Mir20a, Mir210, Mir212, Mir22, Mir221, Mir23a, Mir24-1, Mir24-2, Mir26a1, Mir27a, Mir27b, Mir296, Mir29b-3, Mir29b1, Mir29b2,
Mir30a, Mir31, Mir322, Mir322-2, Mir342, Mir361, Mir410, Mir487b, Mir494, Mir497, Mir499a, Mir503, Mir503-2, Mir92a1, Mir92a2, Mirlet7a-2, Mirlet7a1, Mirlet7b, Mirlet7c-1, Mirlet7c-2, Mirlet7f-1, Mirlet7f-1os, Mirlet7f2, Mmrn2, Nfe2l2,
Nos3, Notch1, Nr2e1, Nrp1, Nus1, P2rx4, Pdcd10, Pdgfb, Pdpk1, Pik3c2a, Pik3r2, Plcg1, Plg, Plk2, Pparg, Prkca, Prkd1, Prkd2, Ptgs2, Rgcc, Rhoa, Rhoj, Sirt1, Sp1, Spred1,
Srpx2, Stard13, Stat5a, Tbxa2r, Tgfb1, Tgfbr3, Thbs1, Tmsb4x, Tnf, Vash1, Vegfa, Vegfc
